General transcription factor IIH complex subunits (GTF2H)
Homo sapiens, HGNC gene groups

Transcription factor II Human (Transcription Factor II H; TFIIH) is an important protein complex, having roles in transcription of various protein-coding genes and DNA nucleotide excision repair (NER) pathways. TFIIH first came to light in 1989 when general transcription factor-δ or basic transcription factor 2 was characterized as an indispensable transcription factor in vitro. This factor was also isolated from yeast and finally named as TFIIH in 1992.TFIIH consists of ten subunits, 7 of which (ERCC2/XPD, ERCC3/XPB, GTF2H1/p62, GTF2H4/p52, GTF2H2/p44, GTF2H3/p34 and GTF2H5/TTDA) form the core complex. The cyclin activating kinase-subcomplex (CDK7, MAT1, and cyclin H) is linked to the core via the XPD protein Two of the subunits, ERCC2/XPD and ERCC3/XPB, have helicase and ATPase activities and help create the transcription bubble. In a test tube these subunits are only required for transcription if the DNA template is not already denatured or if it is supercoiled.  Two other TFIIH subunits, CDK7 and cyclin H, phosphorylate serine amino acids on the RNA polymerase II C-terminal domain and possibly other proteins involved in the cell cycle. Next to a vital function in transcription initiation, TFIIH is also involved in nucleotide excision repair. References: PMID:29088706, PMID:29664212.

Identifier: HGNC group 1745
Parent terms: subgroup of General transcription factors (GTF)
Child terms with annotated genes: CDK activating kinase complex (3)

Members (7):
ERCC2 ERCC3 GTF2H1 GTF2H2 GTF2H3 GTF2H4 GTF2H5

Further genes annotated to more specific terms (3):
CDK7, CCNH, MNAT1
